KI polyomavirus Stockholm 350: curated Gene Ontology annotations
Source: UniProt-GOA
Evidence codes: ISS sequence or structural similarity

3'-5' DNA helicase activity (molecular function, GO:0043138)
- P0DOI5 (Large T antigen): enables, ISS

ATP hydrolysis activity (molecular function, GO:0016887)
- P0DOI5: enables, ISS

host cell endoplasmic reticulum (cellular component, GO:0044165)
- P0DOJ1 (Minor capsid protein VP2): located in, ISS

host cell endoplasmic reticulum membrane (cellular component, GO:0044167)
- P0DOJ1: located in, ISS

host cell nucleus (cellular component, GO:0042025)
- P0DOI8 (Small t antigen): located in, ISS
- P0DOI2 (Major capsid protein VP1): located in, ISS
- P0DOJ1: located in, ISS
- P0DOI5: located in, ISS
